Set: positive regulation of fat cell differentiation
Species: Homo sapiens
Database: Harmonizome dataset GO Biological Process Annotations 2015
Description: Any process that activates or increases the frequency, rate or extent of adipocyte differentiation. (Gene Ontology, GO_0045600)
Set type: biological process

Genes (43):
- AAMDC (adipogenesis associated Mth938 domain containing)
- ADIG (adipogenin)
- ADIRF (adipogenesis regulatory factor)
- AKT1 (AKT serine/threonine kinase 1)
- ASXL2 (ASXL transcriptional regulator 2)
- BMP2 (bone morphogenetic protein 2)
- CARM1 (coactivator associated arginine methyltransferase 1)
- CEBPA (CCAAT enhancer binding protein alpha)
- CEBPB (CCAAT enhancer binding protein beta)
- CMKLR1 (chemerin chemokine-like receptor 1)
- CREB1 (cAMP responsive element binding protein 1)
- CREBL2 (cAMP responsive element binding protein like 2)
- DACT1 (dishevelled binding antagonist of beta catenin 1)
- DKKL1 (dickkopf like acrosomal protein 1)
- FNDC5 (fibronectin type III domain containing 5)
- FRZB (frizzled related protein)
- HTR2A (5-hydroxytryptamine receptor 2A)
- HTR2C (5-hydroxytryptamine receptor 2C)
- ID2 (inhibitor of DNA binding 2)
- INS (insulin)
- KLF5 (KLF transcription factor 5)
- LMO3 (LIM domain only 3)
- LRP5 (LDL receptor related protein 5)
- MAPK14 (mitogen-activated protein kinase 14)
- MEDAG (mesenteric estrogen dependent adipogenesis)
- METRNL (meteorin like, glial cell differentiation regulator)
- NOCT (nocturnin)
- PPARD (peroxisome proliferator activated receptor delta)
- PPARG (peroxisome proliferator activated receptor gamma)
- PTGS2 (prostaglandin-endoperoxide synthase 2)
- RARRES2 (retinoic acid receptor responder 2)
- SFRP1 (secreted frizzled related protein 1)
- SFRP2 (secreted frizzled related protein 2)
- SH3PXD2B (SH3 and PX domains 2B)
- SNAI2 (snail family transcriptional repressor 2)
- SULT1E1 (sulfotransferase family 1E member 1)
- TPH1 (tryptophan hydroxylase 1)
- WIF1 (Wnt inhibitory factor 1)
- WNT5B (Wnt family member 5B)
- XBP1 (X-box binding protein 1)
- ZBTB16 (zinc finger and BTB domain containing 16)
- ZC3H12A (zinc finger CCCH-type containing 12A)
- ZNF385A (zinc finger protein 385A)
